Transcription factor: SMAD4 (SMAD family member 4)
Species: Homo sapiens
Database: ChEA3 tissue library, colon
Content: genes co-expressed with the factor in samples of this tissue

Co-expressed genes (300):
SENP6, ZNF24, TOP2B, UBE3A, PIK3CA, DYRK1A, FAM20B, MED13, TAPT1, RAB3GAP2, TASOR, MKLN1, HIPK3, ZNF236, ARHGEF12, MAP3K2, USP24, WDFY3, ZYG11B, PPM1A, NSD3, NR2C2, ZNF106, FEM1B, CRYBG3,
ZC3H11A, SOS2, LATS1, TMEM245, NSD1, ERCC6L2, KDM5A, DDX17, ZBTB41, PARD3, BMPR1A, RSBN1, BRAF, MTMR9, TBL1XR1, ZNF652, TRIP12, CLCC1, ESYT2, SMCHD1, RALGAPA1, PCM1, MORC3, ASH1L, FBXW2,
PCNX1, ZDHHC17, HECTD1, RBSN, RANBP2, UBR2, BNIP2, ATAD1, ECPAS, DNAJB14, DICER1, KCTD3, TRIM33, ADGRA3, JMY, HERC1, NCKAP1, SETX, UBN2, CEP350, MARCHF7, ZNF623, UBR1, USP34, PDS5A,
DMXL1, TMTC2, REV1, MED13L, CCSER2, NBAS, NHLRC2, TTC3, FBXL4, MAP3K4, ARHGAP5, CEP192, PAFAH1B1, KLHL36, PURA, CLASP2, ZZZ3, MLH3, MIB1, AGGF1, SCAF8, USP25, AGO1, MYO9A, BIRC6,
SLMAP, MYCBP2, MAPK1, MAN2A1, MGA, APPL1, RUFY3, TGFBR1, CDC42BPA, MOB1B, TMEM181, NIPBL, RYK, WAC, PPP1R12A, BLTP1, ARPP19, MBNL1, FBXO30, PPP1CB, ZBTB44, EPC2, GABPA, UHRF2, CNOT6L,
TSC1, ZBED6, MAPK8, FOXO3, ZMYM4, STAG1, AKAP11, RC3H2, CDK13, TRIP11, SETD2, MAP4K3, PHF3, LRP6, UHMK1, UBR5, DYNC1H1, BRD10, BCLAF1, OTUD4, ARFGEF1, ZFX, ZNF12, VPS54, DMXL2,
STRN, HEATR5B, ZKSCAN8, LPP, RB1CC1, YY1, SCAF11, VPS13C, VPS8, LNPEP, KIF1B, PUM2, ALMS1, ARID2, IGIP, RO60, RC3H1, PIKFYVE, PPP1R9A, TLK2, TRAPPC8, ZNF33A, ELK4, PPP4R2, SLC38A1,
SLK, BRWD3, BPTF, BRWD1, ZFYVE16, MAP3K7, TMED8, BDP1, ACAP2, MACF1, NOTCH2, EXOC5, MAP2K4, KAT6A, ZNF644, SNTB2, ZMYND11, DDHD2, RNF217, RAB11FIP2, TASOR2, PCF11, KAT6B, DDI2, ERBIN,
KDM3B, BTAF1, VWA8, RASA1, TNPO1, VHL, RBAK, ZFYVE9, KIAA0232, HIPK1, ATL3, ZSCAN29, RAD50, USP7, CHD9, HELZ, KLHDC10, SP1, MBTD1, MYSM1, EFR3A, VPS13D, CCDC117, LTN1, RIF1,
PBX1, SOCS6, USP12, TNRC6B, DYNC1LI2, ATMIN, FAM13B, RBM27, AGFG1, BBX, CEP120, RP11-632K20.7, HERC2, PTAR1, SYNE2, CUL3, SMC5, CSDE1, PTPRG, CELF1, VPS41, BOD1L1, RAB11FIP1P1, TULP4, RGPD6,
CDC40, FNDC3A, TBC1D12, SMG1, ATG2B, DNAJC13, RSF1, ZNF516, VPS13A, APPBP2, YTHDC2, SECISBP2L, NEK4, ATG14, DNM1L, ZDHHC21, OTUD3, ELP2, KIF13A, TRAPPC11, TNKS, GNAQ, ZFP62, MATR3, PCGF5,
AASDH, MLLT10, NPEPPS, EIF4B, INO80, KLHL24, NEMF, USP47, KDM6A, PDIK1L, ZNF318, SPG11, BPNT2, CPD, ATF7IP, STXBP5, DENND4A, HECTD4, MOB1A, MSH3, PRP4K, LNPK, CEP97, SPAST, ZNF460
